Transcription factor: MSX1 (msh homeobox 1)
Species: Homo sapiens
Database: TFLink, small- and large-scale evidence

Targets (182):
AGPS, ANKFY1, ANKS4B, ARID5B, ATF7, ATF7-NPFF, ATP5PB, BCAS3, BCL2L14, BCLAF1, C1orf226, C6orf89, CCDC124, CCDC192, CDC5L, CDK12, CEP120, CEP350, CETN3, CFAP70, CGA, CLDN12, CLPB, COG5, COQ2,
COQ5, COX11, CREBZF, CYB5D1, DBR1, DCAF6, DCTN2, DENR, DKK1, DLD, DLK1, DNAJB4, DNMBP, DRC3, DRC9, DST, DUS4L, DUT, EFCAB14, EGF, ENC1, ENTPD4, ERAP1, ERCC6L2, ERGIC2,
ERH, FAM135A, FAM47E, FBXL5, FKBP7, FUBP1, GCA, GEMIN2, GIPC2, GLRX, HEY1, HMG20A, HMGCR, HMGXB3, HNMT, HOMER2, HSPD1, HUWE1, IFIH1, IFT80, IL20RA, IMP3, INO80, ITGB5, ITGB6,
KATNB1, KIAA1217, KLF5, LEKR1, LTBP1, MACC1, MAP3K7, MAPK14, MBP, MDH2, MEF2C, MEGF11, METTL16, MPC2, MPPE1, MPZL3, MRPL57, MRPS14, NAA38, NCOA4, NLN, NOTCH3, NXPE1, NXPE2, OGDH,
OSGEPL1, PDSS2, PEAK1, PFKFB2, PFN2, PNN, POLR1C, POLR3A, PPCDC, PPP2CA, PRR5L, PSMD5, QKI, R3HDM1, RAMAC, RBM15, RBM26, RBM39, RC3H2, RNF43, RPL17, RPL17-C18orf32, RPL21, RPL35A, RPL4,
RPS11, RPS6, RPS9, SCYL3, SEPTIN7, SERPINB5, SETD5, SKA3, SKAP2, SLC17A1, SLC30A10, SLC38A6, SLC39A9, SLC7A11, SMARCAD1, SMC4, SMG5, SMNDC1, SRI, SRP19, SRSF10, STRIP1, STXBP4, STYXL1, SUN1,
TANK, TARDBP, TDP2, THAP2, TLR3, TMEM18, TMEM209, TMEM79, TMOD3, TOM1L2, TPR, TSPAN12, TTC21B, TUBGCP5, USO1, USP54, VMP1, WDR77, WSB2, XPNPEP1, YAE1, YIPF3, YOD1, YWHAZ, ZBED11,
ZFC3H1, ZHX2, ZNF317, ZNF704, ZRANB3, ZWILCH, ZZZ3
